ZMAT1 (zinc finger matrin-type 1)
Homo sapiens, ChEA3 tissue library, fibroblast

Content: genes co-expressed with the factor in samples of this tissue

Co-expressed genes (300):
IYD, GUCY2GP, FCN1, DCDC1, CFAP107, DGKB, C2orf81, TMEM105, PSMD10P2, NLRP12, CIROZ, TNFSF14, RP11-307A17.2, PRRG4, IKZF3, RP11-74M13.4, RNF125, CDH17, CYP1A2, VSIG1, CR1, CTC-281F24.3, AC016712.1, MPV17L, UGT2A1,
AC110926.4, RASSF6, SPATA6L, CEACAM22P, STMN2, YWHAQP5, MZB1, TBC1D27P, PDILT, RSPH10B2, OR1AB1P, AC009967.3, LIX1, STMND1, FBXW12, ANXA13, FRMPD1, FAM153B, CACNB4, FAM9B, PDE6A, CYTH4, RSPH10B, ITGA2B, SLC14A2,
IL7, TMIGD2, CFAP97D1, TTYH1, HAMP, CCDC88B, ABCA13, BICDL1, NOTO, AC092933.4, NR1I3, RP5-1000K24.2, MRLN, IL23R, FCRL2, VENTXP4, SHE, DPYSL5, SIDT1, ONECUT3, ADGRG2, CABP4, PIGR, CCDC198, DUOX1,
PLIN5, UGT1A1, RP11-270M14.1, MUC21, RP11-492D6.3, EYS, CA1, USP29, TRPM6, FRRS1L, CD84, NLRP8, RP3-499B10.3, ZNF793, SMPD3, TERB1, BNIP3P28, ELOCP33, GGT6, WFDC8, FRMPD3, AC156455.2, RP1-274L7.4, TCF23, VAV1,
CA6, TCAF2, CHN2, SRGAP3, DNAAF1, CLEC7A, SACK1F, CDC20B, RGPD5, ZNF674, FAM221A, RP11-382D8.5, PTPN3, NOS2P3, ASB11, CACNG8, OPRD1, HRH4, AL353662.1, MEFV, RP11-809N15.3, LRMDA, SFTPB, CCL22, FAM227A,
RP11-536C10.3, FAM47E, KANSL1L, POTEC, PCDHGA8, SEC14L4, ZNF843, PCDHA10, CYP2B7P, PTPN7, CARD14, INGX, RP11-402K9.1, ACAP1, RP11-231P20.2, ZNF157, TLCD3B, CREG2, CATSPERG, APOC1P1, CD96, KLK10, GYG2P1, RP11-484L7.2, RP1-145M24.1,
BPIFB1, NWD1, MDS2, IARS2P1, CLCN3P1, LINC00680, NOS1, PINLYP, SLFN12L, RP11-566K19.12, AK7, SGSM1, SV2C, RP11-586D19.1, ACSM2A, CFAP221, ABCA10, PRR19, NOTCH4, BRDT, MYO1F, CFAP91, NCMAP, CNTNAP3B, AGXT,
OR7E94P, HYAL4, NYAP2, CTCFL, KCNE1, CCDC62, SYNE4, RPS6KL1, PLA2G2D, UNC13C, RP1L1, ARL11, GP2, ATP5MC1P3, Z97634.3, SERPINA10, WDR97, TRA2A, SLC52A3, OR4A14P, MYO15A, HTN1, RDH16, CTD-2542C24.2, TNFRSF9,
REXO1L1P, CCDC30, KLC3, TSLIG3C, HP, TMEM266, MYCBPAP, ANKLE1, FER1L5, RP11-153M7.3, TASL, CELA2A, CD163, RP11-583F2.1, ZDHHC8BP, SDR42E1, FGF22, CCDC40, ACBD7, ATP1B2, KRTAP9-6, LILRB1, EZH1, TRPM8, MAST1,
AP000347.2, SLC15A2, POU2AF1, LILRA6, EIF3EP2, MANSC1, ELMO1, CATSPERB, PRR23C, PSPN, AL365202.1, SYTL1, VAV3, ZNF396, ESR2, MTCO1P25, ATP10B, RP11-266I3.1, CYP4F3, SPATA31A7, FFAR4, CYP4F8, LGALS4, C4BPB, CLEC3A,
MYLK3, FAM9C, TTC22, ABHD1, ALOX12P2, FOXI3, DCX, KIR3DX1, RERG, SOX7, ZNF566, PKD1L2, EPB41L4A, PLEKHD1, SPN, AC004076.7, PCDHA4, RDH13, ST18, CLMN, RP11-339B9.1, HERC2P3, WNT9B, TMPRSS12, ANKS1B,
SLC13A5, SLCO1A2, RP11-268I9.4, ZFP14, RP11-551L14.4, PAEP, NBR2, RCSD1, SLC19A3, FNIP1, ARHGAP15, TRIM58, CRTAM, ZNF835, ANKRD30BP2, ZNF345, GFI1B, ZC3H12D, LINC03042, KCNG4, RGMA, LINC02898, BCL2L15, HCAR1, FBXW10
